Set: NCI-H1341
Species: Homo sapiens
Database: Harmonizome dataset COSMIC Cell Line Gene Mutation Profiles
Description: disease: carcinoma; small cell lung cancer (lung primary) (Cell Line Ontology, CLO_0007988)
Set type: cell line
Association: gene-cell line associations by mutation of gene in cell line
Measurement: gene mutation by data aggregation

Genes (284):
ADAM2, ADAMTS10, ADAMTSL2, ADGRA3, AHNAK2, ALG13, ALG8, ANKRD10, ANXA11, AP5Z1, APBA1, APCDD1, APPL2, AQP1, ARID4B, ARVCF, ASB11, ASPRV1, ATPAF2, ATXN10, B3GALT2, BCAR3, BEND6, BNC2, BNIP3,
BRD7, BSN, CACHD1, CACNA2D2, CASP8AP2, CCDC180, CD72, CDC25C, CDC27, CDH4, CDKAL1, CEP112, CEP170, CFAP58, CFHR5, CHML, CIDEC, CKAP5, CNGA1, COL10A1, COL11A1, COL18A1, COQ2, CORO7, CPA5,
CPZ, CRIPAK, CRYBG3, CSMD3, CSNK2B, CTBP2, CXCR2, DAP3, DDX41, DEPDC1B, DGKH, DGKI, DGKQ, DNAH2, DNAH9, DNAJB1, DPYS, DROSHA, DTX3L, ECD, ECE2, EFTUD2, EN1, ERC1, ETF1,
EXOSC5, EXPH5, EXT2, F5, FAM184B, FAT2, FCRL5, FEZ1, FEZF1, FGD3, FGL1, FIZ1, FLNC, FLRT1, FMO1, FRYL, FSTL5, FUT8, GAB4, GJA1, GOLGA3, GRIN3A, GRTP1, H3-3A, H3C6,
HDGF, HGSNAT, HIPK4, HLA-DOB, HMCN1, HPS5, HPX, IFNL1, IL15RA, ILF2, INTS1, INTS6, IQGAP2, IQGAP3, IRAG2, IRAK1, ITPKC, KANK4, KCNK10, KCNMA1, KIAA1671, KIAA1755, KIF18B, KIF20A, KIF27,
KIF5C, KLHL11, KLHL4, KRT12, KRT19, KRT8, KRTAP19-3, LAMA1, LARP1B, LCE3E, LHFPL2, LRRC17, LRRC19, LTN1, MACF1, MAGEA3, MAP4K2, MCM9, MERTK, METTL18, MGA, MTUS2, MUC4, MVP, MYH15,
MYL2, MYLK3, NALCN, NANS, NBEA, NDST3, NEB, NEUROD6, NHSL1, NIBAN3, NR4A1, NT5C3A, OGFOD2, OR11A1, OR2F1, OR4P4, OR6S1, OSM, OTOP1, PANK3, PCDHB2, PCDHGA6, PCNX1, PEX5L, PHKB,
PIK3CA, PKD1, PKD1L1, PLCD4, PLEKHG4B, PLSCR4, PLXNA2, PMS2, POLD1, POLR3A, POLR3C, POM121L3P, POT1, POU5F1B, PRB4, PRKAB1, PSG9, PTPN12, PTPN13, PTPN22, PTPN5, PTPN6, PTPRZ1, PUDP, PWWP3B,
QRSL1, QSOX1, RAB19, RAB27A, RAI1, RESP18, RIPOR2, RNF4, RNFT2, RPL23, RPS6KA1, RUNX1T1, SALL1, SAXO6, SCGB1C1, SEC31A, SERINC4, SERPINB13, SETDB1, SF3B1, SGSM2, SHF, SHROOM2, SLAMF8, SLC17A5,
SLC2A9, SLC7A4, SLC9A5, SMARCC2, SOSTDC1, SPAG17, SPAG5, SPANXN3, SPTBN2, SPTBN5, SRPRA, ST8SIA4, TAOK1, TCEAL9, TCTN1, TENM2, TERF2IP, TGFBI, TGM6, TJP2, TLK2, TM4SF1, TMEM150B, TNFRSF18, TNS4,
TP53BP2, TRIM13, TRMT10C, TRPV6, TSSK2, TSSK3, TTC27, TUBGCP4, UAP1L1, UBE2A, UCP1, UQCRC1, USP32, VPS13B, WDFY3, WDR48, WDR72, WNK2, WNT10A, WWOX, XDH, ZACN, ZC3H13, ZC3H3, ZDHHC11B,
ZFYVE26, ZNF224, ZNF28, ZNF462, ZNF737, ZNF823, ZNF85, ZSCAN20, ZSCAN5A
